Organism: Rattus norvegicus
Source: Rat Genome Database disease ontology annotations
Evidence codes: ISO sequence orthology

Genes annotated directly (1):
- Tuba1c (tubulin, alpha 1C): ISO from ClinVar; ISO from OMIM

Disease: oocyte/zygote/embryo maturation arrest 24
An oocyte/zygote/embryo maturation arrest that is characterized by female infertility due to preimplantation embryo maturation arrest and that has material basis in homozygous mutation in the TUBA1C gene on chromosome 12q13.12.
Identifier: DOID:0061326
Synonyms: OZEMA24
Parent terms: is a autosomal recessive disease; is a oocyte/zygote/embryo maturation arrest; is a Female Infertility
